Pathway Commons Protein-Protein Interactions
Organism: Homo sapiens
Source: Harmonizome
Protein-protein interactions from low-throughput or high-throughput studies aggregated by Pathway Commons from the following databases: Reactome, NCI Pathways, PhosphoSite, HumanCyc, HPRD, PANTHER, DIP, BioGRID, IntAct, BIND, Transfac, MiRTarBase, Drugbank, Recon X, Comparative Toxicogenomics Database, and KEGG

CETN2, CETN3, RAD23B, UBC, XPC (POC5; POC5 centriolar protein.  (NCBI Entrez Gene Database, 134359))
UBC (KLHDC8B; kelch domain containing 8B. This gene encodes a protein which forms a distinct beta-propeller protein structure of kelch domains allowing for protein-protein interactions. Mutations in this gene have been associated with Hodgkin lymphoma. [provided by RefSeq, Sep 2010] (NCBI Entrez Gene Database, 200942))
APP, APTX, CCDC85B, CHMP4A, NINL, TSC22D4 (SYT17; synaptotagmin XVII.  (NCBI Entrez Gene Database, 51760))
ATXN1, ERCC3, EYA3, HMGB1, SNX25 (SIX5; SIX homeobox 5. The protein encoded by this gene is a homeodomain-containing transcription factor that appears to function in the regulation of organogenesis. This gene is located downstream of the dystrophia myotonica-protein kinase gene. Mutations in this gene are a cause of branchiootorenal syndrome type 2. [provided by RefSeq, Jul 2009] (NCBI Entrez Gene Database, 147912))
PSMC5 (ST18; suppression of tumorigenicity 18, zinc finger.  (NCBI Entrez Gene Database, 9705))
MBD3, OGT, SIN3A (TET1; tet methylcytosine dioxygenase 1.  (NCBI Entrez Gene Database, 80312))
NRF1, UBC (MORN1; MORN repeat containing 1.  (NCBI Entrez Gene Database, 79906))
EPS8 (TEX28; testis expressed 28.  (NCBI Entrez Gene Database, 1527))
APP, HOXB9, KDM1A (SPZ1; spermatogenic leucine zipper 1. This gene encodes a bHLH-zip transcription factor which functions in the mitogen-activate protein kinase (MAPK) signaling pathway. Because of its role in the upregulation of cell proliferation and tumorigenesis, this gene may serve as a target for Ras-induced tumor treatments. [provided by RefSeq, Oct 2011] (NCBI Entrez Gene Database, 84654))
S100P (S100Z; S100 calcium binding protein Z. Members of the S100 protein family contain 2 calcium-binding EF-hands and exhibit cell-type specific expression patterns. For additional background information on S100 proteins, see MIM 114085.[supplied by OMIM, Mar 2008] (NCBI Entrez Gene Database, 170591))
NRF1, PSTPIP1, UBC (SUCO; SUN domain containing ossification factor.  (NCBI Entrez Gene Database, 51430))
UBC (ZDHHC13; zinc finger, DHHC-type containing 13.  (NCBI Entrez Gene Database, 54503))
UBC (IMPACT; impact RWD domain protein.  (NCBI Entrez Gene Database, 55364))
SLC34A1, YWHAZ, ZYX (BSPRY; B-box and SPRY domain containing.  (NCBI Entrez Gene Database, 54836))
DLK1, ELAVL1, HNF4A, SHH, UBC (GAS1; growth arrest-specific 1. Growth arrest-specific 1 plays a role in growth suppression. GAS1 blocks entry to S phase and prevents cycling of normal and transformed cells. Gas1 is a putative tumor suppressor gene. [provided by RefSeq, Jul 2008] (NCBI Entrez Gene Database, 2619))
UBC (SC5D; sterol-C5-desaturase. This gene encodes an enzyme of cholesterol biosynthesis. The encoded protein catalyzes the conversion of lathosterol into 7-dehydrocholesterol. Mutations in this gene have been associated with lathosterolosis. Alternatively spliced transcript variants encoding the same protein have been described. [provided by RefSeq, Jul 2008] (NCBI Entrez Gene Database, 6309))
HNF4A, UBC (MREG; melanoregulin.  (NCBI Entrez Gene Database, 55686))
PIP, UBA1, UBC (SYCP1; synaptonemal complex protein 1.  (NCBI Entrez Gene Database, 6847))
HNF1A (SIDT2; SID1 transmembrane family, member 2.  (NCBI Entrez Gene Database, 51092))
HNF1A, HNF4A, NRF1, UBC (PPCS; phosphopantothenoylcysteine synthetase. Biosynthesis of coenzyme A (CoA) from pantothenic acid (vitamin B5) is an essential universal pathway in prokaryotes and eukaryotes. PPCS (EC 6.3.2.5), one of the last enzymes in this pathway, converts phosphopantothenate to phosphopantothenoylcysteine (Daugherty et al., 2002 [PubMed 11923312]).[supplied by OMIM, Mar 2008] (NCBI Entrez Gene Database, 79717))
ARNT2 (SYCE1; synaptonemal complex central element protein 1.  (NCBI Entrez Gene Database, 93426))
ALG9, BBS1, BBS2, BBS4, HNF4A, LAMTOR3 (BHMT; betaine--homocysteine S-methyltransferase. This gene encodes a cytosolic enzyme that catalyzes the conversion of betaine and homocysteine to dimethylglycine and methionine, respectively. Defects in this gene could lead to hyperhomocyst(e)inemia, but such a defect has not yet been observed. [provided by RefSeq, Jul 2008] (NCBI Entrez Gene Database, 635))
TYR, TYRP1, VCL (DCT; dopachrome tautomerase.  (NCBI Entrez Gene Database, 1638))
EEF1D, LRSAM1, NRF1, PRSS23, UBC (PHF23; PHD finger protein 23.  (NCBI Entrez Gene Database, 79142))
EHMT2, GFI1, HDAC1, HNF4A (PRDM5; PR domain containing 5. The protein encoded by this gene is a transcription factor of the PR-domain protein family. It contains a PR-domain and multiple zinc finger motifs. Transcription factors of the PR-domain family are known to be involved in cell differentiation and tumorigenesis. [provided by RefSeq, Jul 2008] (NCBI Entrez Gene Database, 11107))
HNF4A, NUP93, ONECUT1, UBC (NDC1; NDC1 transmembrane nucleoporin.  (NCBI Entrez Gene Database, 55706))
NRF1 (TTLL9; tubulin tyrosine ligase-like family member 9.  (NCBI Entrez Gene Database, 164395))
CIAO1, ELAVL1, CIAO2B, LYN, MMS19, UBC (TYW1; tRNA-yW synthesizing protein 1 homolog (S. cerevisiae). Wybutosine (yW) is a hypermodified guanosine found in phenylalanine tRNA adjacent to the anticodon that stabilizes codon-anticodon interactions in the ribosome. In yeast, the homolog of this gene is essential for the synthesis of wybutosine. [provided by RefSeq, Dec 2012] (NCBI Entrez Gene Database, 55253))
NRF1 (SYCE2; synaptonemal complex central element protein 2. The protein encoded by this gene is part of the synaptonemal complex formed between homologous chromosomes during meiotic prophase. The encoded protein associates with SYCP1 and SYCE1 and is found only where chromosome cores are synapsed. [provided by RefSeq, Dec 2012] (NCBI Entrez Gene Database, 256126))
HOXA13 (MEIS3; Meis homeobox 3.  (NCBI Entrez Gene Database, 56917))
